# negative regulation of ubiquitin-dependent protein catabolic process

Organism: Arabidopsis thaliana
Source: Gene Ontology annotations
Aspect: biological process
Evidence codes: IBA biological aspect of ancestor

Any process that stops, prevents, or reduces the frequency, rate or extent of ubiquitin-dependent protein catabolic process.

Genes annotated directly (2):
- AT2G37160 (Transducin/WD40 repeat-like superfamily protein): involved in, IBA
- AT3G53390 (Transducin/WD40 repeat-like superfamily protein): involved in, IBA

Identifier: GO:2000059
Parent terms: is a negative regulation of protein catabolic process; is a regulation of ubiquitin-dependent protein catabolic process
Regulates: negatively regulates ubiquitin-dependent protein catabolic process
